Organism: Homo sapiens
Source: Probes & Drugs

Targets (9):
- DDR1 (discoidin domain receptor tyrosine kinase 1): inhibitor; biochemical pActivity 6.71
- DDR2 (discoidin domain receptor tyrosine kinase 2): inhibitor; biochemical pActivity 6.21
- FLT3 (fms related receptor tyrosine kinase 3): inhibitor; biochemical pActivity 6.48
- KDR (kinase insert domain receptor): biochemical pActivity 8.27
- MAP3K20 (mitogen-activated protein kinase kinase kinase 20): inhibitor; biochemical pActivity 5.72
- PIK3CA (phosphatidylinositol-4,5-bisphosphate 3-kinase catalytic subunit alpha): inhibitor; biochemical pActivity 6.69
- PIK3CD (phosphatidylinositol-4,5-bisphosphate 3-kinase catalytic subunit delta): inhibitor; biochemical pActivity 7.04
- SMC4 (structural maintenance of chromosomes 4): inhibitor; biochemical pActivity 5.7
- TEK (TEK receptor tyrosine kinase): biochemical pActivity 7.24; cellular pActivity 7.25

Compound: GW697999A
